Organism: Drosophila melanogaster
Source: Alliance of Genome Resources disease annotations
Evidence codes: IEA electronic annotation

Associated genes (1):
- mus302 (mutagen-sensitive 302): implicated via orthology, IEA based on RFWD3 (Hsa)

Disease: Fanconi anemia complementation group W
A Fanconi anemia that has material basis in compound heterozygous mutation in the RFWD3 gene on chromosome 16q23.
Identifier: DOID:0060978
Synonyms: FANCW; RFWD3-RELATED CONDITION
Parent terms: is a autosomal recessive disease; is a Fanconi anemia
